# Cone-Rod Dystrophy 7

Organism: Homo sapiens
Source: DisGeNET, all sources
Class: Disease or Syndrome

Score 0.3 or more (1):
RIMS1

Score below 0.1, mostly text-mined (5):
ELOVL4, CORD1, MCDR1, RAB3A, PBCRA1

UMLS: C1863634
